Organism: Homo sapiens
Source: Enrichr library Rummagene signatures
Set type: gene sets mined from supplementary tables of open-access papers
Resource: https://rummagene.com/

Labelled up (58):
MT1X CXCR4 FOXP1 ATP8A1 IL7R GLIPR1 RBPJ HBP1 BIRC2 CD2 SQSTM1 AAK1 RABGAP1L RICTOR DNAJB9 ARID5A MTERF4 TLE3 CD82 ZFP36L2 PPP1R2B SERINC5 PFKFB3 SAMSN1 CLK1
U2AF1L4 PPP1R2P1 YPEL2 ARRDC2 PPP1R2 DNAJB1 EMB BTG2 LEPROTL1 NINJ1 LYST MXD4 RGCC JAML STK4 MT2A CDC42SE2 SKIL LDLRAD4 UBE2B YAF2 CNOT6L PNRC1 DDX24 BBC3
YPEL3 LBH KLHL24 ATF7IP2 PBXIP1 CHIC2 TGIF1 LPXN

Set: PMC7455496-aaz7809 Table S2.xlsx-up Genes Upon coculture-TCR8 CD4 TCR8 CD8
Study: PMC7455496
